MP0005164 abnormal response to
Mus musculus, Enrichr library MGI Mammalian Phenotype Level 3

Set type: genes associated with a phenotype

Genes (342):
Abhd2, Ace, Adipoq, Adora1, Adora2a, Adora2b, Adra1a, Aebp1, Ager, Agtr2, Ahi1, Ahr, AI848100, Aifm1, Aimp1, Ak1, Aliq4, Apex1, Apln, Apoa1, Apoe, Aqp4, Arhgap1, Bnc1, Asph,
Atp1b1, Atp2a2, B4galt1, Bach1, Bbc3, Bid, Birc5, Bmal1, Bnip3, Bnip3l, Brca1, Bub1b, C6, Camk2a, Camk2d, Camk2g, Camta2, Capn8, Capn9, Cpb2, Casp1, Casq2, Cav1, Ccl2, Ccr1,
Ccr2, Ccr5, Cd2ap, Cd300lb, Cd55, Cdkn1a, Cdkn1b, Clock, Cmah, Cnn1, Cnn2, Col13a1, Col9a1, Cp, Csrp2, Cst3, Ctnnb1, Cx3cl1, Cx3cr1, Cxcr2, Cxcr3, Cysltr2, Dact2, Dapk1, Ddit3,
Ddr2, Dst, Dusp6, E4f1, Earheal1, Earheal2, Earheal3, Earheal4, Edn1, Egln1, Egr1, Lbp, Eln, Entpd1, Epas1, Epor, Eppk1, Esr1, Esr2, F11, F12, F13a1, F2r, F2rl1, F3,
F9, Fah, Fasl, Fbln5, Fcer1g, Fga, Fgf1, Fgf2, Fhl1, Flii, Flt1, Fn1, Fntb, Folh1, Fpr2, G6pdx, Gab1, Gfap, Gipc1, Gja5, Gjb3, Glrx3, Gna11, Gpr180, Gpr22,
Gpx1, Grn, Gsn, Gucy2g, Hc, Heal1, Heal10, Heal11, Heal12, Heal13, Heal6, Heal9, Hif1a, Hmox1, Hrc, Hspa1a, Hspa1b, Hspa5, Hyou1, Icam1, Ifng, Ikbkb, Il10, Il13, Il18,
Il1b, Il1rn, Il4, Il6, Il6ra, Irf1, Irs1, Irs2, Itga3, Itga9, Itgam, Itgb1, Itgb1bp2, Itgb3, Itgb6, Itprip, Jdp2, Jun, Jund, Kcnk2, Kdr, Kit, Klf5, Krt6a, Lamc1,
Lepr, Lgals3, Lif, Lims1, Lims2, Lmr1, Lpp, Lta, Lum, Lyz2, Macf1, Map3k1, Map3k5, Mapk14, Mapk8, Mapk8ip1, Mapk9, Mapkapk2, Mbl1, Mdk, Met, Mgmt, Mir126a, Mir143, Mir145a,
Mmp11, Mmp12, Mmp13, Mmp2, Mmp3, Mmp7, Mmp9, Mpo, Mt1, Myci1, Myci2, Mylk, Myoz2, Ncf1, Ncoa6, Nfatc3, Nfe2l2, Ngfr, Nol3, Nos1, Nos2, Nos3, Notch3, Nox4, Npas2,
Npr1, Nt5e, Olfm1, Olr1, Omg, Parp1, Pdgfrb, Penk, Pgr, Pla2g10, Pla2g4a, Plat, Plau, Plce1, Plec, Plg, Postn, Ppara, Ppard, Pparg, Ppargc1a, Ppif, Ppp3cb, Prkcb, Prkcd,
Prkce, Prkch, Prl8a2, Prmt2, Pspn, Pten, Ptger2, Pgf, Ptgs1, Ptgs2, Rac2, Rasgrf1, Rassf1, Rcan1, Reg2, Retnlb, Rfx4, Rock1, Rras, Rtn4r, Ryr2, Cd36, Scarb1, Scpep1, Sdc1, Sdc4,
Serpind1, Serpine1, Serpine2, Sfrp2, Spp1, Sirt7, Skp2, Slc2a4, Slc8a3, Slc9a1, Slpi, Smad3, Snta1, Socs1, Sod1, Sorbs3, Sorl1, Sparc, Sstr2, Stat1, Stat3, Stheal1, Stheal11, Stheal2, Stheal3,
Stheal4, Stheal5, Stheal6, Stheal7, Stheal8, Stheal9, Stim2, Stmn1, Stub1, Terc, Tff2, Tff3, Tgm2, Thbd, Thbs1, Thbs2, Ticam1, Timp1, Timp3, Timp4, Tlr2, Tlr4, Tmbim6, Tnf, Tnfrsf1a,
Trp53, Trp63, Trpv1, Txnip, Uaca, Ucp2, Uhmk1, Ung, Vav1, Vegfb, Vil1, Vtn, Vwf, Wdr83, Ywhaq, Zeb1
